Organism: Homo sapiens
Source: Gene Ontology annotations
Aspect: biological process
Evidence codes: IDA direct assay; IEA electronic annotation; ISS sequence or structural similarity; TAS traceable author statement

Genes annotated directly (7):
- PLA1A (phospholipase A1 member A): involved in, TAS PMID:10196188
- PLA2G10 (phospholipase A2 group X): involved in, IDA PMID:12359733; IEA
- PLA2G15 (phospholipase A2 group XV): involved in, IDA PMID:29724779
- PLA2G3 (phospholipase A2 group III): involved in, IDA PMID:28947740
- SERINC1 (serine incorporator 1): involved in, ISS
- SERINC2 (serine incorporator 2): involved in, IEA
- SERINC5 (serine incorporator 5): involved in, ISS

Further genes annotated to more specific terms (15):
- ABHD12 (abhydrolase domain containing 12, lysophospholipase)
- ABHD12B (abhydrolase domain containing 12B)
- ABHD16A (abhydrolase domain containing 16A, phospholipase)
- ABHD16B (abhydrolase domain containing 16B)
- LPCAT3 (lysophosphatidylcholine acyltransferase 3)
- LPCAT4 (lysophosphatidylcholine acyltransferase 4)
- MBOAT1 (membrane bound glycerophospholipid O-acyltransferase 1)
- MBOAT2 (membrane bound glycerophospholipid O-acyltransferase 2)
- OSBPL10 (oxysterol binding protein like 10)
- OSBPL5 (oxysterol binding protein like 5)
- OSBPL8 (oxysterol binding protein like 8)
- PLA2G2F (phospholipase A2 group IIF)
- PLSCR1 (phospholipid scramblase 1)
- PTDSS1
- PTDSS2

GO term: phosphatidylserine metabolic process
The chemical reactions and pathways involving phosphatidylserines, any of a class of glycerophospholipids in which the phosphatidyl group is esterified to the hydroxyl group of L-serine. They are important constituents of cell membranes.
Identifier: GO:0006658
Synonyms: phosphatidylserine metabolism
Parent terms: is a modified amino acid metabolic process; is a glycerophospholipid metabolic process
Child terms with annotated genes: phosphatidylserine biosynthetic process (3); phosphatidylserine catabolic process (4); phosphatidylserine acyl-chain remodeling (9)
